Set: 11861364-Table2a
Species: Homo sapiens
Database: Harmonizome dataset GeneSigDB Published Gene Signatures
Study: PMID:11861364
Link: http://genesigdb.org/genesigdb/signaturedetail.jsp?signatureId=11861364-Table2a
Set type: PubMedID
Association: gene-PubMedID associations by PubMedID of publication reporting gene signature
Measurement: association by data aggregation

Genes (61):
AREG BIK C1S C3 CCL20 CCL5 CSF2 CTAG1B CXCL2 CXCL5 CXCL6 DAZL DHRS2 GAGE1 H19 H2AC19 H2AC6 H2BC11 HBEGF ICAM1 IFI44 IFI44L IFI6 IFIT1 IFIT2
IFIT3 IL13RA2 IL6 INHBA IRF7 KRT17 LCN2 MAGEA12 MAGEA2 MAGEA3 MAGEA4 MCAM MMP1 MX1 MX2 NT5E OAS1 OAS2 PI3 PTGS2 S100A4 SAA1 SERPINB2 SLPI SOD2
SP100 SSX2B SSX3 STAT1 STC1 STX3 THBD TNFAIP3 TNFSF10 UCHL1 XAF1
